Gene set: 13q12 12 copy number variation
Species: Homo sapiens
Database: Harmonizome dataset WikiPathways Pathways 2024
Link: https://www.wikipathways.org/pathways/WP5406.html
Set type: pathway
Association: protein-pathway associations from curated pathways
Measurement: association by literature curation

Genes (32):
- ADIPOQ (adiponectin, C1Q and collagen domain containing)
- ATXN1 (ataxin 1)
- C1QTNF9 (C1q and TNF related 9)
- C1QTNF9B (C1q and TNF related 9B)
- CDC42 (cell division cycle 42)
- DAG1 (dystroglycan 1)
- DMD (dystrophin)
- DTNA (dystrobrevin alpha)
- FLNC (filamin C)
- LINGO1 (leucine rich repeat and Ig domain containing 1)
- MAG (myelin associated glycoprotein)
- MAPK8 (mitogen-activated protein kinase 8)
- MAPK9 (mitogen-activated protein kinase 9)
- MIPEP (mitochondrial intermediate peptidase)
- RAC1 (Rac family small GTPase 1)
- RHOA (ras homolog family member A)
- RTN4 (reticulon 4)
- RTN4R (reticulon 4 receptor)
- SACS (sacsin molecular chaperone)
- SGCA (sarcoglycan alpha)
- SGCB (sarcoglycan beta)
- SGCD (sarcoglycan delta)
- SGCG (sarcoglycan gamma)
- SNTA1 (syntrophin alpha 1)
- SNTB1 (syntrophin beta 1)
- SPATA13 (spermatogenesis associated 13)
- SSPN (sarcospan)
- TNFRSF19 (TNF receptor superfamily member 19)
- TRAF1 (TNF receptor associated factor 1)
- TRAF2 (TNF receptor associated factor 2)
- TRAF3 (TNF receptor associated factor 3)
- TRAF5 (TNF receptor associated factor 5)
